Organism: Mus musculus
Source: Mouse Genome Informatics, Mammalian Phenotype annotations of single-gene genotypes

Genes whose perturbation gives this phenotype (3):
- Grm5 (glutamate receptor, metabotropic 5): Grm5<tm1Fcq>/Grm5<tm1Fcq> PMID:11528416
- Hcrtr1 (hypocretin (orexin) receptor 1): Hcrtr1<tm1Dgen>/Hcrtr1<tm1Dgen> PMID:22837742
- Homer2 (homer scaffolding protein 2): Homer2<tm1Mhd>/Homer2<tm1Mhd> PMID:15294147

Further genes annotated to more specific terms (1):
- Grm2 (glutamate receptor, metabotropic 2)

Phenotype: abnormal cocaine consumption
aberrant behavioral-related or physiological-related intake of cocaine into the body
Identifier: MP:0002556
Synonyms: cocaine consumption
Parent terms: is a abnormal behavioral response to xenobiotic
Child terms with annotated genes: abnormal cocaine self-administration (1)
